positive regulation of homophilic cell adhesion
Mus musculus, Gene Ontology annotations

Any process that activates or increases the frequency, rate or extent of homophilic cell adhesion.

Identifier: GO:1903387
Synonyms: up regulation of homophilic cell adhesion; up-regulation of homophilic cell adhesion; upregulation of homophilic cell adhesion
Parent terms: is a positive regulation of cell-cell adhesion; is a regulation of homophilic cell adhesion
Regulates: positively regulates homophilic cell-cell adhesion
Aspect: biological process
Evidence codes: IEA electronic annotation; ISO sequence orthology

Genes annotated directly (3):
- Ceacam2 (CEA cell adhesion molecule 2): involved in, ISO
- Ptpn23 (protein tyrosine phosphatase, non-receptor type 23): involved in, IEA; ISO
- Ceacam1 (CEA cell adhesion molecule 1): involved in, ISO
